# PUP2

Organism: Mus musculus
Source: TransmiR v3, literature

Repressed microRNAs (1):
- mmu-let-7: PMID 19713958
